Gene set: glaucoma
Species: Homo sapiens
Database: Harmonizome dataset GAD Gene-Disease Associations
Description: An ocular disease, occurring in many forms, having as its primary characteristics an unstable or a sustained increase in the intraocular pressure which the eye cannot withstand without damage to its structure or impairment of its function. The consequences of the increased pressure may be manifested in a variety of symptoms, depending upon type and severity, such as excavation of the optic disk, hardness of the eyeball, corneal anesthesia, reduced visual acuity, seeing of colored halos around lights, disturbed dark adaptation, visual field defects, and headaches. (Dictionary of Visual Science, 4th ed). Increased pressure in the eyeball due to obstruction of the outflow of aqueous humor. (Experimental Factor Ontology, EFO_0000516)
Set type: disease
Association: gene-disease associations curated from genetic association studies
Measurement: genetic association by data aggregation from genome-wide association and other genetic association studies

Genes (20):
ADRB1, ADRB2, ADRB3, APOE, CDKN1A, CYP1B1, CYP2D6, EDN1, FOXC1, GLC3B, GLC3C, HLA-DQB1, HLA-DRB1, MTHFR, MYOC, NOS2, NOS3, OPA1, OPTN, TP53
